Set: Trypanosomiasis
Species: Homo sapiens
Database: Harmonizome dataset DISEASES Text-mining Gene-Disease Association Evidence Scores 2025
Description: A parasitic protozoa infectious disease that involves infection caused by parasitic protozoan of the genus Trypanosoma in animals and humans. (Human Disease Ontology, DOID_10113)
Set type: disease
Association: gene-disease associations from automated text-mining of biomedical literature
Measurement: association by text-mining

Genes (959):
APOL1, LMLN, IFNG, CYP51A1, IL10, TNF, ODC1, CD4, CD8A, HPR, ERV3-1, ERVFRD-1, ERVW-1, CTSL, IL6, IL4, IL1B, IL17A, ALB, TGFB1, FDPS, IL2, TLR2, TBPL1, HSPA4,
POLI, MASP1, TLR4, CCR5, GAPDH, PXDN, PXDNL, CTSS, NMT1, CCL2, CTSB, CPSF3, TCN2, ADAM7, ANKMY1, CCL5, ARG1, ACE, IL1A, PREP, TLR9, TPI1, MYD88, MYH14, LGALS3BP,
LGALS3, LY6E, CXCL10, POLR2L, FN1, CALR, CCL3, FOXP3, PIGK, DHFR, ITGAM, TUT1, IL13, ARG2, TBL1X, BACE1, ENTPD8, PRF1, PIK3CG, IL18, ICAM1, LAP3, NPPB, CXCL8, NFKB1,
FDFT1, PIK3CB, AKT1, CD80, LARS1, PIK3CD, NOS2, CBARP, CXCL9, PIK3CA, AQP2, HSP90AA1, H2BC21, NMT2, KNG1, CD86, PYDC1, IL5, HP, CCL4, SERPINA7, H6PD, MYH9, VPS72, CSF2,
KCNH2, TMSB10, PGK2, CALM3, EDN1, CTRB2, MARS2, CTRB1, PTPRC, ADRB1, H2AC20, PGD, REN, ACE2, INS, TXN, NTSR1, SRM, C3, CA1, DNAH8, MARS1, H2AC18, APOA1, CD40,
G6PD, GGPS1, HSP90AB1, GJA1, FCN2, CALML3, GPI, DHFR2, FCGR3A, ZFP3, GPT, VCAM1, CYCS, MMP9, LAMP1, FCGR3B, PPIG, TIRAP, CALML6, SMS, CALML4, CALML5, CRABP2, CTRL, STAT1,
ITGAX, TFRC, GABARAPL2, STAT3, HSPD1, MYC, CD28, CASP3, LARS2, SELL, HPRT1, TLR3, AGT, SNAPC3, GK2, GK, JUN, GABARAPL1, NPPA, NUTF2, APOL2, PEX11A, ACTB, GALP, PPA1,
IFNB1, CA8, PTGS2, DHODH, CA5B, CXCR3, PAOX, TAT, GLB1, ENTPD1, CD69, MTOR, HBB, FOS, GPHB5, CA13, TP53, BDKRB2, IFNA1, ANXA5, PARS2, SIRT1, ZFP2, CA14, TXNRD3,
TBX21, GOLPH3, ENTPD3, APOL4, RAB5A, PTGER1, BCL2, TLR7, CRP, PPARG, SLCO6A1, CYBB, CA5A, SIRT2, CHM, MAPK3, ADGRL3, CTLA4, GPX2, TIMM17A, CD44, MBL2, CASP1, MAPK1, IL15,
IL7, GPX3, MASP2, HLA-A, GZMB, CA7, CA3, CCR7, CD19, CD40LG, TDP1, TLE7, TRIM55, H2AZ1, GPX7, TNFRSF1A, GPX5, RAB11A, DHPS, NLRP3, RELA, CTSD, CA6, CD1D, SPATA31A7,
CA2, FASLG, CCR2, MMP2, CD27, UBP1, GPX6, ENPEP, CXCR4, TAC1, PADI2, C4A, ACHE, GPX8, TNNI3, TBR1, GLRX, MIF, CD55, ADCY10, GSR, H3C12, HIF1A, TLR1, TUB,
H3-4, H3-3B, CASP8, H3-5, PRKACB, PKM, H3C13, GMPS, H4C7, PEX19, TYRP1, PRKACA, CCR1, A2M, PPBP, PRKACG, PGLYRP1, NLRP8, SMOX, AARS1, H4C6, RPS12, LMAN1, ANKRD49, PIK3C3,
MCU, SELE, PRAC1, FCGR2A, IL7R, CXCL1, FCGR2B, RBP7, SCARB1, NFKBIA, MRC1, RAD51, SRC, CLTCL1, CHN2, CA12, IL22, LAMP2, SCARB2, HLA-B, NOD1, IDO1, HLA-G, CD36, GALE,
EGFR, RPIA, DOHH, SMARCA1, PGK1, C4B, CYP3A4, APRT, MYH6, SAT1, MPO, KIR3DL2, VIP, IL4R, FAS, SPN, LTA, ALDH7A1, FCN3, EGF, SPEF1, MORN1, PPARA, NOD2, PRKG1,
SPAG6, CD274, LMNA, APOE, SOCS3, IL17RA, IARS2, CD68, CSF3, APOL6, IRF3, ECE2, ACTC1, GZMA, LINS1, AOC3, IL9, PKP2, NGF, PTGER3, PLG, HMOX1, HCRT, GATB, TIMP1,
PDE4A, TBCCD1, DNAJB1, ANXA8, HMGCR, TUT4, FCN1, SCN5A, PABPC1, CBS, RBM27, CYP1A2, CXCL12, LVRN, MICU1, PRODH, IL27RA, ADRB2, UGGT1, GSK3B, CGAS, ATP12A, TLR5, RPL7A, SIRT5,
ALOX5, TLR8, ATP4A, POMC, APOL5, FAM53B, LTF, NME2, ITPR1, CD209, AGTR2, GPHA2, NCF1, THOP1, DDX39B, ADA, OXT, IL10RA, PIGC, DSG2, DSP, NTRK1, KIT, APP, MICU2,
H1-0, PHKA2, MAPK8, IL1R1, ITIH4, MB, TLR6, IL2RA, CLINT1, AZIN2, DSG1, CXCL2, HDAC9, EEF2, CA4, SELP, SLC19A2, TNNT2, PTPN1, IMPDH2, NOS1, ATAD1, AURKB, PTGS1, DICER1,
PLA2G2A, RHO, CD5, CCL7, LEP, NFKBIL1, SMAD2, KRT76, EIF4A1, CD276, TUT7, CLTC, C1QB, ITPR3, KIFAP3, C1S, C1R, IFNAR1, ECE1, CKM, XDH, TRIM63, CXCR2, HK1, CMA1,
VWA1, C2, CAMK2G, CTSK, ADK, NT5E, RYR2, HBA2, IARS1, IGF1, PLCB1, B3GAT1, RBM6, CAMK4, IL27, NTM, HSPE1, HPGDS, TGFBR1, CAV1, PAPOLB, CCNL2, IL33, PARP1, EOMES,
IDO2, FGF2, CKMT2, ALDH4A1, CD163, CFH, MSMB, RBKS, NTSR2, GMPR, HAVCR2, UMPS, CSF1, CCL21, CKMT1B, TRAF6, RAG1, HSPA9, ADIPOQ, NELFCD, CKB, CYB5B, MTPAP, EIF2S1, EIF5A,
MAPK15, APEH, CCN2, NFE2L2, PI4KB, TACR1, DSC2, CYP2D6, HBD, ARF1, PGPEP1, SMARCA5, SYT7, HARS2, NCAM1, FLNC, CLEC7A, SERPINE2, NLRP1, CENPA, HSPA5, MCMBP, CYP2C9, EIF2AK4, CXCL11,
PIGL, AHR, TMEM43, TARS3, BDNF, KDR, CTNNB1, PEX5, EEA1, CMIP, DPP4, NXF1, AGTR1, ELANE, PPIF, MAPK14, CPB1, TPT1, FURIN, ITGA4, UTS2R, BECN1, CD160, ISYNA1, PPP3R1,
ARHGAP15, MYH7, SQLE, NMD3, IRF1, RNGTT, ATG5, IL12RB1, KCNIP4, MCUR1, IFNGR1, CREB1, TNFRSF18, CYB5A, TNFSF13B, EIF4E, BAX, MYL2, CXCL13, KAT2B, HSPA8, CDIPT, POU2F3, SEC63, C1QA,
SOD2, AGO1, AQP3, NOS3, PEX16, BCL2L1, TNFRSF1B, MTAP, HLA-DRB1, PRL, AQP9, MMP3, ATG3, EIF4A2, CX3CR1, CD38, CDK1, JAK2, TBK1, CR2, PAPOLA, STAT6, SMPD1, IKBKB, SIRT3,
EDNRB, ESCO1, KLKB1, DUOX1, GPT2, F3, CDK2, TARS2, TTN, NPHS1, ITGAL, EPRS1, ENG, KLRG1, LY96, PECAM1, ACSS2, SPO11, SENP3, NTRK3, NPY, TIMM10, RHOA, ATPSCKMT, SMOC2,
SLC11A1, R3HCC1L, IL2RB, CAMP, CADM1, MMEL1, ACKR1, TIMM50, RMI1, FYRD1, XRN1, SLC38A3, AKAIN1, HLA-C, SEC61A1, REL, LGALS4, PAPOLG, B2M, AQP7, SLA, MVK, EEF1A1, GAST, ARHGDIA,
CA9, IL1RN, BDKRB1, TTR, ESCO2, PIWIL4, ZFP1, IL3, SOCS2, SELENOP, H2BC4, KAT2A, BCL2L11, THBS1, PLK1, CX3CL1, PABPN1, C1QC, SP100, PIGG, MND1, PIWIL1, H2BC12, C5AR1, TARS1,
CISH, PEX13, F2, ABCB1, MBP, PPIL2, TMPRSS2, TXN2, CDC6, ISG15, H2BC9, UPRT, SERPINE1, PNP, ESR1, DBI, CD63, STAT5A, RAPGEF4, FCGR1A, IFITM3, H2BC15, TOX, SPTLC1, CD59,
INHA, TNFRSF13C, LDLR, H2BC5, KMO, NR3C2, PMCH, CCL19, HLA-DQB1, IL17F, ACO1, HARS1, CD200, LGALS8, DMD, HBA1, AKR1C3, PCNA, ITGB2, CDC42, IPPK, SASS6, PRSS1, COL1A1, PRNP,
CTPS1, MICU3, KCNQ1, ENO1, YARS1, CTSG, H2BC11, H2BW1, CHIT1, DEFA1B, H2BW2, AIM2, RSPH3, PHGDH, NPHS2, CACNA1C, H2BC1, PI3, PAQR7, IRAK1, EDNRA, UQCRFS1, ENTPD2, DOT1L, LCN2,
H2BC13, SARS1, SOCS1, H2BC14, H2BC18, LILRB1, INSR, H2BC17, RPF2, RBM20, VARS2, CD83, PXMP2, MME, H2BC3, TRIM21, PDE5A, RAB18, LSS, CANX, ALPP, BCHE, GLYATL1, TMPRSS11D, CASP9,
GLRX2, NXT1, CCL11, PRDX6, MGAM, UCHL1, DEFA1, TUBA3D, ATG12, ATM, MCUB, CHD7, VAMP7, SC5D, CTPS2, GATA3, RAG2, NARS1, CHAT, IPMK, IFIH1, HNF4A, NTF3, EIF4G1, ABCA1,
AMZ1, ACO2, SLAMF1, PIGQ, PTAFR, EIF2AK2, SARS2, CD74, RAPGEF3, MYCN, RPA1, EPO, PEX3, SPTLC3, SLC25A31, VWF, PANX1, KIR3DL1, TXK, SDC1, LOX, TERT, CST4, P2RY2, KARS1,
TERF1, AHCY, BCR, SPP1, GYPB, S100B, IDH2, PPARGC1A, BTK, IRF7, APOB, PDC, MAF, PPIA, RAB39A, IRGM, OAZ2, DSC3, CD3E, EEF1A2, NFATC1, EIF1, CCND1, LGALS9, SPTLC2,
TOP2A, MDH2, PCSK9, IFIT3, CRH, PIK3C2A, PLEK, METAP2, MYBPC3, SERPING1, DHX9, LCK, ICAM2, RAB21, SUCO, PDE6B, NCF2, GPHRB, NARS2, AIRE, CCL8, OAZ3, P2RX7, VSX2, CFP,
KITLG, ATG7, ELAVL3, JAK1, STAT5B, TOR1B, APOA2, PGLS, PUM3, CXCL5, RAC2, IRF4, TBCC, SLC40A1, EIF4G3, ASIC2, APEX1, TH, VCL, TCP1, MAOB, SCIN, PFN1, PLEK2, TGFBR2,
VDAC1, TICAM1, RAD9A, PROK2, XPO1, ACSS1, EIF4A3, LAMA4, PER2, GFAP, PEX7, DYRK1A, HAL, CD34, PLCB4, ICOS, TLK1, UFM1, THY1, C4BPA, PPP3CA, OCLN, TLR10, PF4, CYC1,
GYPE, AGFG1, CCR3, SPI1, C16orf54, SMAD3, AK1, CYP2C19, BST2
